Gene set: TNPO1
Species: Homo sapiens
Database: Harmonizome dataset Pathway Commons Protein-Protein Interactions
Description: transportin 1. This gene encodes the beta subunit of the karyopherin receptor complex which interacts with nuclear localization signals to target nuclear proteins to the nucleus. The karyopherin receptor complex is a heterodimer of an alpha subunit which recognizes the nuclear localization signal and a beta subunit which docks the complex at nucleoporins. Alternate splicing of this gene results in two transcript variants encoding different proteins. [provided by RefSeq, Jul 2008] (NCBI Entrez Gene Database, 3842)
Link: http://www.ncbi.nlm.nih.gov/gene/3842
Set type: interacting protein
Association: protein-protein associations from low-throughput or high-throughput protein-protein interaction data
Measurement: association by data aggregation

Genes (1981):
TMED9, CDC26, AHNAK2, BCLAF1, CHAF1A, SSR4, GULP1, GNAL, ARL2, ANP32A, DHRS7, PDIA3, WIPF1, MAP7D1, RPLP0, XPO1, PSMC3, KRT6B, VDAC1, GEMIN5, ZNF638, BUB3, VARS1, HEY1, DPYSL2,
HOXA10, IDH1, CHCHD3, RPL4, C1orf35, SPTLC2, SMG1, HIP1, TFAM, DDX19A, MZT2B, RPN1, PTBP3, ATP2A1, BABAM2, LENG1, AP2B1, ZNF586, SNRPA, UBAP2L, TNPO3, DLAT, PSMD9, ATXN10, DDOST,
RPS27, HIRA, GRWD1, EXOC7, AUP1, CFL1, AZI2, CRKL, PGRMC1, PKM, IPO4, GNA12, RAVER1, MARK3, DNAH8, RAB5B, EIF4E, NUP214, CSDE1, FLII, SERPINB8, DUSP15, RBBP4, DHRS7B, CAPZA2,
STAT1, OGDHL, TRUB1, RNF32-DT, S100A7, MAP1A, TIMM50, CEP170, HNRNPL, ANLN, SMARCB1, CBS, GRK2, MCM6, NUDC, CARS1, ZC3H7B, RPL38, ATP5F1B, VPS33A, FLNA, LGALS4, HSPA5, ALDH2, RAP1B,
CAPZB, LMBR1, FRMD6, NIP7, SACM1L, SRM, FOSL2, TRABD2A, TUBGCP4, KRT16, UBE2M, CHLSN, NNT, KRT18, FASN, SRP19, DDX47, LSM2, PRKCSH, POLR3E, TUBA4A, NQO1, SNRPF, KBTBD3, ABCE1,
ATP2B2, MAGEB10, PLS3, XYLT1, MED12, TTC39B, TNS2, CPSF6, CTNNA1, AP3B1, AP2M1, AGR2, YWHAQ, TKFC, CUL1, SRSF9, PRPS2, U2AF1, ITGB2, PHGDH, FLNC, CBFB, SNAP29, LCN12, TFCP2,
STT3B, TMPO, PPP1CC, IRAG1, DENND3, MED16, RPS6KA1, EIF3C, PCNT, ANAPC7, SUCLG2, SF3B5, LMNB1, RFC3, MOGS, HNRNPH3, MED26, ZNF106, KIAA0319, MEMO1, EEF1D, FERMT3, RRP1B, STT3A, DHCR7,
COL1A1, LENG9, NIPBL, GP1BB, COA5, TIAL1, RFX7, RAB4A, CLEC11A, YARS1, SNX1, LAP3, PTPN23, NUP153, INTS6, GOLGA7, MME, EIF3G, FARSB, COLGALT1, RPS5, HARS1, EIF4H, MYH10, STK3,
CHERP, CUL2, EDC4, FLG2, ANKHD1, TBC1D15, MSANTD4, STON2, FZR1, H3-3A, ELMO2, CTSD, ILF3, PRKAR2A, DARS1, UCK2, MPP2, RPS11, ATP5F1C, POLG, PLCB3, SFXN3, G6PD, H1-1, COPS6,
INTS3, CSTF3, APEH, EIF2D, RARS1, EEF1G, TCERG1, AURKB, XPO5, PRR4, VCAM1, LARS1, ITGB4, SAMD9L, ATP6V1D, ARFGEF1, MYH14, MED30, MARS1, CPSF2, HNRNPU, NDUFS2, AP3S1, HBS1L, LGALS7B,
GTF3C5, RAB35, COG4, GNPAT, PHF5A, EPS15, XPO7, H1-10, TLN2, MCM7, IMPDH2, PABPN1, EFHD2, CCDC22, ARHGEF7, DSC1, DDX5, IPO9, ACO2, GNE, EIF3A, CLTA, BPTF, CLEC4M, ACSL1,
PABPC4, CSNK1A1, FUBP3, TMEM161A, HACD3, LUZP1, SUCLA2, NUP210, KRT10, GTF2I, ATAD3C, RCC2, H1-3, FANCM, SRP54, COXFA4, USP48, RAB8B, PYCR1, JUP, MCM5, ESYT1, MRPL14, RAC1, NONO,
PCNA, ARFGAP1, LOX, FECH, LIMA1, CAD, VCP, MYH11, DNAJC10, PUF60, OTUD4, TUBGCP2, CACYBP, GLRX3, OPLAH, ZZEF1, PSMC5, TBL2, BRD4, TALDO1, UBB, IQGAP1, ACTN4, HSPH1, ATP6V1B2,
NUAK1, CYRIB, PPA2, RPL23A, RPL5, ERLIN2, GEMIN4, ABCA9, SRSF6, KRT14, SEC31A, TOR1AIP1, NAP1L1, MYL12B, SDHA, PSMD7, SPTBN1, QKI, ECT2, TOMM70, THOC2, GLUD1, TXN, MAP7D2, DDX39A,
PIGK, XRN2, LYPLA2, TFG, NUP50, HNRNPR, LPCAT2, HSPA4, TAF1, EPS8L2, MED4, SRI, NPC1L1, MATN4, KLC4, LRRK2, DDX19B, HDAC1, ZNF740, ESS2, CAMK2G, CYP51A1, COPS8, RAB8A, GRB2,
DDX17, VASP, TTLL12, LRWD1, NIBAN2, MAP4, SUCLG1, QARS, NOP58, USO1, CDC42, TMX1, PLEK2, SEC16A, TRPM1, PNP, H1-4, RPS8, COPB1, RPL18A, IREB2, PCBP1, TBL1XR1, POP4, PARVB,
KIF21A, COPS3, CLGN, HMGB1, RPS27L, PREX2, KRT78, UBA1, PSMD13, TIMM44, FAF2, NDN, HSPA6, NSF, RPL7, GMPS, DYNC1LI2, RPS3A, RTN4, AHNAK, LDHA, SRPRA, RPS19, PRKDC, MAP2K4,
RPL35A, MSH6, NSDHL, SDHB, MED12L, KANK2, ANXA7, CHMP4B, HSD17B10, RAB11FIP5, KIF11, TIA1, C11ORF48, YWHAB, ENO1, TOMM34, ALDH18A1, CLPX, PGRMC2, NCOR1, PIKFYVE, YEATS4, GNAS, ADAMTSL4, ATP2B4,
RAD50, STK33, MYBBP1A, GEMIN6, UBTF, SIRT7, FUS, WRNIP1, NTPCR, VAPA, ACTA2, SQOR, ANP32B, PIN1, PLCD3, EPRS1, DDX3X, FN1, RPS6KA6, SERPINB1, MAPRE1, PTPN1, SERPINE1, ZNF541, SMARCA4,
HP1BP3, CLCC1, QPCTL, RAE1, RBFA, PSMD2, DEPDC7, NCLN, MON2, AP1B1, ERP44, MRPL43, KRT2, CCAR1, DCTN2, STARD10, NDC80, GPA33, GCN1, PRG4, EIF3I, HMMR, HDLBP, SDCBP, TM9SF1,
PABPC1, CNOT12, NPTX2, CAP1, GART, RPS12, ATR, STXBP2, DHX9, TUBB1, NF1, EGFR, TCEA2, PIM1, AK2, TOP1, GTF2B, ACSM3, LRP1B, GNAT3, ECPAS, PGAM5, PFKP, BPNT1, WRAP53,
ZW10, GAPDH, OBSCN, ARRB1, CDC20, DNAJC9, SMARCAD1, PGD, CSMD2, GSK3A, PARP1, RBBP7, EEA1, MARCKS, FOLH1, BRD10, POLR1A, SERPINB6, CLTCL1, PRDX2, MAPK3, AJAP1, SACK1D, RAC2, DDX24,
EHD1, HK2, PFN1, COPA, SGO2, KRT17, TERF2, ARHGAP1, SHE, OLA1, MYO6, CYFIP2, EIF4A2, NELFB, GPAT4, VIM, CYP2U1, RPS2, ARFIP1, BAZ1A, RPL26, FIP1L1, ATP5F1A, RPL26L1, PRMT1,
SLC25A5, IPO7, IKBKE, MACROD1, SET, GARS1, CAPN1, MYO1D, PRKAG2, CDC16, ACTN2, ZC3H15, VAMP8, ALAD, EIF3H, HDAC2, CDKN2AIP, TARS1, APMAP, PLAA, SNRNP35, RPL11, KRT19, TUBB, NFKB2,
PHKA2, CD9, CAPRIN1, CBX3, EIF3L, DDX1, SRP9, HLTF, CAMK2D, PIP4K2C, PRKCD, ZC3HC1, IARS1, SNRNP70, HLA-C, CDK5RAP2, FBXO22, STX3, PLRG1, RBM45, RPL23, UBE2NL, SH3BP1, B3GNT1, GSTK1,
SIPA1L3, NSUN2, CAPN2, CNTN5, PUM1, BRD8, CDK9, HUWE1, DYNLL1, TMPRSS11A, KRT1, SUN2, YBEY, SNX12, ACP1, HAUS7, VAT1, PALD1, ALYREF, ARHGAP4, DDX51, PYGB, SEPTIN2, KRT15, TNK2,
HIP1R, MYL6, NOLC1, CKAP5, EIF4A1, RAB6A, MAP2K7, HOXB5, YWHAE, USP15, ATP1A3, EPPK1, UPF2, DACT1, DDX39B, SETD3, UBE2S, DST, HSP90B1, DYNLRB1, KRT13, HADHB, ANXA1, KRT5, MLEC,
SCRIB, NCSTN, CFAP91, MED13L, CASP10, MAP3K5, GYS1, CASP3, ARID4B, STK4, SCCPDH, ATP1A2, ESYT2, RPA1, TUBG1, COPS7A, DRG1, RPL18, ALDOA, HIKESHI, MAP7, ALDH1L2, RPS6KA3, PDIA5, FAHD1,
SNRPD2, AKAP8, DYNLL2, FAM234A, INTS8, CSNK2B, PML, NUP107, HEATR3, ACTR1A, SIK3, LMO7, RPL10A, MSX1, ACTR3, ATAD3A, WDFY3, RAB5C, SCAP, PDLIM4, CNOT3, FUBP1, XKRX, ABCD1, TNRC6C,
IGF2BP2, PRPF3, RPS6KA4, CHAF1B, MYL12A, HNRNPK, TAF5L, E2F1, RPL14, H3-4, CALCOCO2, NOMO2, RNPEP, HSPD1, COPG2, MIB1, ASH2L, TNFRSF18, TUBAL3, ATP2B1, HRNR, DPM1, ZBTB18, PRRC2C, YTHDF2,
HNRNPD, FNTA, HSD17B12, SPAG5, AGRN, FLOT2, RPS15A, HNRNPM, EIF5B, EPB41L2, IKBKB, OPHN1, NQO2, MROH1, UBAC2, RFC5, RFX5, DIRAS2, KLF16, TRAK1, RPS16, KLF10, AARS1, RPL12, RPS6,
CORO1C, STK10, LAMTOR1, NCAPD2, CDK5RAP3, DNM2, RDH11, ARHGEF2, TUBB4B, NUP93, FAF1, MET, BTAF1, NUCLEOLIN, NUF2, ATP12A, UBN1, DECR1, RPL7A, ITGA5, NOMO1, ATP1B3, MYO1E, IER3IP1, MAD1L1,
TUFM, EIF3K, MTX1, TUBA1A, SEC22B, CENPV, TGM3, KCNG3, SIN3A, FBL, TP53BP1, KALRN, HNRNPUL1, PSMA2, MAGI1, PFKM, TRAFD1, MTRF1, RAB15, PPP2R3B, PRP4K, ACTG2, UBQLN1, G3BP1, ZC3H18,
ST13P4, TUBGCP3, SF3A3, ERBIN, ATP1A1, ANAPC2, CANX, AAK1, ETF1, PHB2, BAHCC1, RFC4, WNK1, RPL6, STOM, COMMD5, BYSL, FOXC2, EIF2S1, UQCRFS1, PMVK, RIMS2, H2BC13, AIFM2, RPN2,
COPS7B, BZW2, PHB1, SEC23A, KHSRP, PADI2, ETV6, SMN2, SF3B1, CCT3, CLIC1, ATP1A4, ARGLU1, MAST4, ATP5PB, MRE11, AFDN, SCO2, ITGA4, BAG6, HSPA9, GOLGA2, MYO1F, MRPS25, EBNA1BP2,
VPS51, TDG, WDR36, EPHX1, VTA1, DCD, SEPTIN7, IPO5, FRMPD4, BICRA, ERAL1, WDR33, PPIP5K2, DHCR24, PPP2R1A, VBP1, RPS23, FDFT1, CTPS1, DIAPH1, ENAH, FERMT1, CDK19, IQGAP2, SRPK1,
PRR11, CHI3L1, NUCKS1, HTATSF1, SRPRB, LMAN2, GALK1, CDV3, GFPT1, PDIA4, MYO15B, SMC2, RPS25, SDF4, PRKAA1, USP36, SNRPD3, PHKA1, SRP72, S100A8, SEC63, HIC2, EXOC2, HNRNPA1, PELO,
HBG2, PIK3R2, YWHAZ, TCP1, NAV3, PSMA3, TEX2, ACTN1, TUBB3, H2BC7, RPS6KB2, PRMT5, ADK, MED15, MED27, RPL15, SFI1, ARCN1, RACK1, FAAH, NUP98, MED17, PLIN3, USP39, ARFGEF2,
SETX, RANGAP1, PLEC, RPL24, EIF2S3, NEFM, RBM7, PARVA, DDB1, KRT9, ZFHX3, LGALS3BP, YIPF1, WDR18, TP53I3, CSNK2A1, CAPNS1, ORC3, PPIB, H2BC14, TUBB6, MTDH, MAP1B, TRMT1L, UBA5,
NCKAP1L, KIF5A, CLINT1, GDPD1, TXNRD1, VCL, POLR3A, DTYMK, MSH2, PRDX6, AGPAT5, ZNF354B, ULK3, ARG1, CIP2A, FEN1, PTBP2, NUMA1, DNMT1, TAF15, MAP3K11, SACK1F, SRSF1, SCP2, SPTLC1,
VPS35, HSPA12A, PPP1CB, EPN1, DNAAF5, BCAP31, PRC1, LCK, PPIH, ACTN3, PFDN2, RPS28, CTBP1, COPS2, FLNB, TTN, ERGIC3, SQSTM1, BID, RBM14, RPL37A, CALR, ZNF326, TRIM21, RPS18,
RUNX1, XPO4, RCOR1, UQCRC2, NOP2, RTCB, POLR2B, MAGEE2, RIGI, SLC3A2, SF3B2, NCAPH, NAA15, MRPS23, NEDD4, ANXA6, TOPBP1, RPL22, DBN1, ABCD3, COPS5, SYNE1, PSMA4, CNOT10, PHKG2,
ATM, KRT4, SUGT1, PSMB1, TUBA1B, ATP6V1C1, CAMSAP3, RPS26, SYMPK, SMARCC1, GABRR1, OPA1, PRPF19, TTI1, MATR3, GAK, AKR7A2, RPL8, SMARCA5, ILKAP, SEH1L, IPO8, PSMA7, FAM117B, NOTCH1,
DDX6, SYNCRIP, OTULINL, RFC2, ACAT1, RPS20, ZMAT5, DDX42, DHX15, MELK, HMGA1, ACTC1, SNW1, UBXN1, UTRN, TWF1, SPTAN1, LSM14A, RCBTB1, RACGAP1, EIF2B4, EIF3E, ARL1, MCM2, PLOD1,
ELAVL1, IFRD1, FANCI, PAFAH1B3, SMC6, EIF4G3, SGTA, CYFIP1, ADAMTS20, THRAP3, PPP5C, SURF4, FCSK, PTOV1, SF3A2, CNBP, NHERF1, DES, IGF2R, CNOT1, UBE2O, SMC3, PRKAR1B, RUVBL2, KRT73,
LARP1, TRIM33, ZWILCH, DENND6B, HM13, RBM3, ATXN2L, DNAJC13, NRDC, MINPP1, SMYD4, DNAJA1, RNH1, CERS1, NCOR2, SRSF11, ATP6V1H, IGF2BP1, CES2, HNRNPAB, PRPF8, KIF5C, AGPAT1, CUL4B, KRT80,
RPLP1, RPL27A, LONP1, SACK1H, EHHADH, GNAO1, SLC2A1, CNOT4, USP24, PSMD1, HNRNPH1, PPP2R2A, TRRAP, CUL4A, TF, ERCC6L, SMARCC2, ABCF3, RABAC1, MCM4, ABCB1, CAND1, NSUN5, CALD1, SFPQ,
DSG1, SH3RF1, ARL8B, AURKA, ALDH3A2, RPL30, MYH9, EHMT1, ATP4A, COPS4, TOP2A, PDCD10, PRKAB2, ARID5B, ACTL6A, PTBP1, KRT8, HSPA1B, XRCC4, TNIK, VPS16, TPH1, HBG1, DNAJA2, KPNA2,
OXSR1, SSUH2, YBX1, LDHB, GNB1L, RGPD6, CELF2, ACOT8, ALPK3, PPIL1, CACNA1G, PRPF31, NDUFA10, AP4B1, RER1, PPIA, GANAB, SPATA31H1, PRKCA, COL8A1, HOXC8, H4C6, NUP205, MTA2, HOXA9,
ZMPSTE24, RAD23B, PTER, COX5B, FSCN1, RPL3, SART1, KLC1, BMP2K, PRDX1, CORO7, PPFIA1, SRSF4, IQGAP3, XPOT, TMED10, CCNC, DNM1, PSMC1, MED9, FNTB, RPS6KA2, MAX, SPEN, SCFD1,
SEPTIN9, NDUFS1, MED23, RRM1, IGHG1, HNRNPF, SLC25A24, STMN1, HCFC2, ABCF1, TMEM131L, TYMS, CBL, CYB5R3, COMT, SYK, RPL31, HBA2, RAP2B, JUN, H2AZ1, CSK, POLR2A, CD2AP, RNF17,
LCP1, TBK1, UBQLN2, DHX58, RDX, MYO1B, SUMO1, RDH13, AGPS, SEC24C, INPP5D, ATP5PO, MED25, SCAF8, RBM4, TLN1, TENM2, EXOC4, ATP6V1A, NAIP, CAVIN1, PDIA6, UBA52, CAT, S100A9,
CTR9, PTMA, PKN1, BET1, GSK3B, DHX30, TPP1, GRK3, DHRS2, CHD4, LRRC8C, PLS1, U2AF2, NDUFA2, FLYWCH1, ACLY, PSMD11, ARHGDIB, RNF130, TUBA1C, TSG101, ARID1A, MCF2L2, RAI14, CDC73,
LIMS1, GIPC1, OSBP, IL1B, PSMC2, ARF5, RFX1, HSP90AA4P, SUPT16H, KARS1, DAZAP1, EIF4G1, NIBAN1, IST1, WDR11, DNAJC7, CHD1L, PFKL, TNPO2, PRPF4, SRSF7, C11orf58, RPL17, UBC, GLMN,
HELLS, COPB2, KTN1, CNOT11, GTPBP1, ABL1, WDR77, PCMT1, DSP, TRIP13, NACC1, PRKACB, ZBTB7C, VPS33B, ERCC1, SBNO2, MIDEAS, RPSA, EEF2, GNA13, PDXK, SF1, NAT10, ANXA2, FAR1,
RAB23, TRAP1, PRCC, RAN, TTC9C, KRT77, SRRM1, TRIM28, HAX1, EEF1B2, SEC61A1, RPS19BP1, PLEKHH1, LAS1L, RPL13, FANCD2, YAF2, NUDT21, RPS21, EWSR1, ACTB, STRAP, SCFD2, AIFM1, RALY,
FLOT1, BUB1B, MKI67, PRKAG1, DYNC1H1, TRIP11, ILF2, EIF4A3, GNL3, HSP90AB1, ELMO1, ERLIN1, EIF3M, UCHL5, CARD9, NEK9, PCM1, SLIRP, CAPZA1, PSMC4, PES1, MED20, NPR1, SNRNP40, RBFOX2,
RPL19, PSMB2, COG6, MRGBP, RAB10, PKN2, ABRA, RUVBL1, CDC23, HSPE1, FKBP8, FAM120A, GPRC5A, INTS1, YME1L1, ALB, IL16, CCT2, UMPS, AKAP8L, TNFAIP2, PSMD3, CLPB, SMTN, CLPTM1,
ETV3, ORC2, PPA1, CARD10, PSMD4, RBM17, GNL3L, GPN1, ST6GALNAC6, MARK1, DDX20, BRD2, RUNX2, EIF4G2, RPS10, CAVIN3, CWC15, HDAC5, MED8, TPM3, RBM10, PNN, RPS14, LRRC59, STAG2,
ACTR2, FKBP4, IRAK2, PTGES2, HBZ, VDAC3, PPT1, WDR41, ADNP, TNK1, STUB1, KANSL1, SEC24B, WDR48, BLVRB, GTF3C2, PDCD6, ATP5MF, SART3, TPX2, RPS13, KNL1, RPL10, CA9, HBE1,
CKAP4, TAGLN2, CD46, EMD, YWHAG, MX1, DLST, PPP2CA, SNRPE, TBCD, SLC1A5, NBN, CPSF3, PPP3CA, TMOD3, KMT2A, DDX18, MTREX, SREK1, SNX2, ZBTB40, RNPC3, SF3B3, CCDC59, MAPKAPK2,
NACA, DOCK8, ARHGEF1, ANKRD17, YLPM1, DIP2B, COPZ1, HDAC6, SND1, GNAI3, PTGES3, HSPB1, RPL13A, KDM1A, KLB, LASP1, COPE, PSTPIP2, STIP1, SNRPD1, PPP6C, RPL35, CDC27, DNM1L, KIF2C,
ABCA1, PSMB4, MYO1C, HOXB9, GPR158, IKBIP, NPM1, KPNB1, NADSYN1, RPL27, RAB2A, RPL32, LBX2, OGDH, ARF1, PDCD7, DHX16, UBL4A, MVP, TMED2, HMGB2, KRT7, SACS, SERPINH1, MAPK14,
RBM39, RSU1, APRT, DIDO1, HEATR1, PITX2, YES1, TECR, NDUFS3, ACOX1, EXOSC10, POTEH, MCTP2, RPRD1A, EIF3F, PSME3, CAMKK2, SSBP1, KIDINS220, PPL, RANBP2, PRKACA, DDR1, CDC37, PAICS,
IGF2BP3, SKA3, PRRC2A, HNRNPUL2, MDN1, ASAH1, EP400, BACH1, MARK4, COG1, BRD7, SEC11C, SMC4, ACACA, TUBB4A, SMCHD1, PRKAA2, LPCAT1, H2BC21, SRP14, RPS3, TUBB8, APEX1, ZNF703, GATAD2A,
APOB, KRT6A, MED24, HK1, SH3GL2, ELF2, PI4KA, H2AC4, MAP3K7, NLRX1, NCAPG, HSP90AA1, KNTC1, HSPA8, SLC25A13, SERBP1, SEC23B, DSTN, CCT6A, EHD4, UTP18, GFPT2, RANBP1, STAT3, LRPPRC,
TAF2, H2AC13, GOLGB1, COASY, SNAPC4, ACSS2, TARDBP, GTSE1, SAR1B, AGK, YKT6, SGPL1, EIF3D, SNRPA1, ELP1, PSMC6, FIS1, M6PR, HSP90AB4P, VSNL1, UBE2N, GSDME, NAPA, MVB12A, ATG7,
CPT1A, TNR, ITGAL, UBR4, RPS29, SCAMP3, NFATC2, AP2A1, GDI1, RPRD2, SLC25A10, MRPL44, CCT5, SF3A1, CDK1, HSP90AB2P, SMARCD1, CCT8, PABPC3, PTPN11, PPID, RSL1D1, BZW1, PPP1CA, KHDRBS1,
TANK, MAZ, PAK4, ACACB, USP10, KIF4A, ACSL3, LETM1, SARS1, SNX19, DDX41, SPR, HNRNPDL, CLSTN1, CAMK1D, NIPSNAP1, ZNF768, SENP3, EPC1, RPP30, XRCC5, CCM2L, DOCK5, PDHA1, NUP155,
RAB11A, RBMX, PLOD2, SCYL2, ITPK1, ANAPC1, C4A, FER, CSTF1, AHCY, KLHDC2, RAB11B, IDS, ESD, CCNB1, NDUFA9, MSN, MUC3A, BRWD1, EXOC5, MAPK1, RALGAPA1, ITSN2, EFTUD2, LAMB2,
TMT1A, STK24, RRBP1, SLC25A12, ELFN1, PRKAB1, CYBA, ANPEP, KIF20B, CROCC, ROCK2, MYC, ANXA11, HADHA, KCTD12, NPEPPS, AXIN1, MED29, ATP6V1E1, MTA3, PICALM, BOLA2, DMAP1, HSP90AA2P, PTK2B,
MYL6B, CDK2, ATP5ME, LGALS1, DNM3, RPS24, PLK1, PCBP2, CYRIA, HNRNPA2B1, PLA2G4A, MACROH2A1, EZR, FIG4, THAP1, EXOSC1, RAG1, SHC1, HOXC9, GSTP1, BCAS2, WASHC5, INSM1, IKBKG, MARK2,
CSF1, NXF1, SNRPB2, LYZ, RAB14, HNRNPC, DYNC1LI1, NCKAP1, CCT4, VPS36, PDHA2, UNC45A, ASF1A, CYCS, PYCR2, HNRNPA3, TPR, VDAC2, HECTD1, MUC5AC, MED13, ATAD1, RPS7, ATL3, PDS5B,
STRN3, ARPC3, APOE, RPS4X, KIF5B, PSMD14, SLC25A3, SHROOM3, LRRC1, MYO18A, ATAD3B, PDHB, DYNC1I2, MBNL1, RBBP5, HNRNPA0, AIMP2, PDCD6IP, HEBP1, CD4, CLTC, RAB1A, RCC1, DNAJB12, ARMC10,
SOX2, PSMA6, GNB3, SLC16A1, PRPF6, LANCL1, ATP2B3, MFHAS1, MRTO4, NOP56, AP3D1, CSE1L, EPS15L1, CHEK1, AP2S1, TANC2, TFRC, LSM3, UPF1, CCNT1, UBL5, XRCC6, MRTFA, ATP2A2, EEF1A1,
AFG3L2, PHF20, TPT1, NDUFB4, AIMP1, MTHFD1, COPG1, CIRBP, LRRC40, ANAPC10, SIK2, SSRP1, MRPL19, EPB41L3, ATP2A3, BCL7C, FZD10, HAT1, PSMD6, RAC3, POLR1C, POLD1, SNRNP200, STAU1, STAT5B,
PDLIM7, AFG2A, SNX3, POLR3D, RXRB, GTF3C4, SMC1A, PPP2CB, NRG1, MAP3K1, SUB1, SELENBP1, CEP55, PDPK1, LTN1, RPL21, HSD17B4, GFAP, GPS2, CLASP1, NFIL3, SCYL1, RPS9, EIF3B, LARP4B,
ACTG1, SMARCE1, SERPINB12, STAB1, TP53, SRP68, UBE3C, CTNND1, PSMA1, U2SURP, MIF, PSMD12, RAD18, SLC7A5, DDX21, CTSH, MAPK8, GNAI2, IMMT, NAA38, CHMP2A, CUL3, FASTKD1, GSN, MACF1,
PFKFB2, IDH2, CAPG, CDC5L, LMNA, CDC42EP1, CHD8, VAC14, TM9SF4, CDK3, PHF6, TBKBP1, CCT7, UBA7, ZYX, MED14, SHANK2, INPPL1, FHOD1, LYPLA1, RAB7A, PPM1D, CPSF7, RIF1, BUB1,
SF3B4, OSBPL8, CTPS2, NUP188, KIF12, ACSL4
